# PMC9360443-41419 2022 5147 MOESM5 ESM.xlsx-SPECIFIC LATS1 SMAC-Gene Name LATS1

Organism: Homo sapiens
Source: Enrichr library Rummagene kinases
Set type: gene sets mined from supplementary tables of open-access papers
Resource: https://rummagene.com/

Genes (96):
ALMS1 AMY1A AMY1B AMY1C AMY2A AMY2B APOC3 BIRC2 BIRC8 CCAR1 CCDC88A CDC37 CEP70 CHD2 CHERP CIRSR CKAP5 CLK4 CMC2 CPSF1 CPSF2 CRIP2 DDX50 DMPK DPM1
EMD FXR2 GLYR1 GPRC5A HAX1 IPPK JAK1 KIF11 KIF23 LATS1 LOXL4 MAP1B MATR3 MAX MLF2 MOB1A MOB2 MYCBP MYF6 MYH14 MYO1B MYO1C NOL9 NOP2 OGT
OTUD4 PCGF6 PDE1C PHRF1 PLEC PPIL4 PPM1B PRPF31 PTPRQ PTS QPCTL RALY RBM10 RBM17 RBM6 RCN2 REST RIF1 RING1 RIOK1 RTF2 SAP18 SELENOF SF3B1 SF3B4
SF3B6 SFXN3 SLC25A10 SLTM SLU7 SPIN1 SPTBN1 SRRM2 STK31 SUN2 SVIL TAB1 TAB3 TAF12 TAF4 TET2 TRA2A TRAF1 TRAF2 U2SURP XIAP

Study: PMC9360443
